Organism: Sus scrofa
Source: Gene Ontology annotations
Aspect: biological process
Evidence codes: IBA biological aspect of ancestor; IEA electronic annotation; IMP mutant phenotype; ISS sequence or structural similarity

Genes annotated directly (5):
- ARHGEF2 (Rho/Rac guanine nucleotide exchange factor 2): involved in, IBA; IEA; ISS
- CDC42 (cell division cycle 42): involved in, IBA; IEA; ISS
- CFL1 (cofilin 1): involved in, ISS
- ERMN (ermin): involved in, IEA; IBA
- TRPV4 (transient receptor potential cation channel subfamily V member 4): involved in, IMP (occurs in choroid plexus epithelial cell) PMID:25681460

Genes annotated directly: involved in, IEA (29):
SH3BP1, CGNL1, WASL, HCLS1, WAS, FSCN2, CORO7, GSN, CD2AP, AQP2, EMP2, SETD3, KPTN, TMSB4X, MAD2L2, FSCN1, WHAMM, INPPL1, CAPZA3, SCIN, FSCN3, TMSB15C, BRK1, TMSB15A, TMSB10,
AVIL, RHOF, Z4YP56, SPIRE1

Genes annotated directly: involved in, IBA (61):
A0A286ZN10, ARHGAP36, ARHGAP6, CAP1, CAP2, CNN1, CNN2, CNN3, CORO1A, CORO1C, CORO2A, CORO2B, CORO6, ELMO2, ELMO3, F1RSX1, FHOD1, FRMD4B, HIP1, HIP1R, LMOD1, LMOD2, MARCKS, MARCKSL1, MYO1A,
MYO1C, MYO1D, MYO1E, MYO1F, MYO1G, MYO1H, MYO5A, MYO5B, MYO5C, MYO6, MYO7A, PPP1R9B, RAC2, RAC3, RHOBTB1, RHOH, RHOJ, RHOU, RHOV, RND2, RND3, SAMD14, SH3KBP1, SHROOM2, SHROOM4,
TAGLN2, TAGLN3, TMOD1, TMOD2, TMOD4, TPM1, TPM2, TPM3, TPM4, TRPV3, XIRP2

Genes annotated directly: involved in, IBA; IEA (6):
- ARHGAP25 (Rho GTPase activating protein 25)
- KASH5 (KASH domain containing 5)
- MYO1B (myosin IB)
- POF1B (POF1B actin binding protein)
- RHOD (ras homolog family member D)
- RND1 (Rho family GTPase 1)

Further genes annotated to more specific terms (83):
- IQGAP1 (IQ motif containing GTPase activating protein 1)
- CARMIL1 (capping protein regulator and myosin 1 linker 1)
- DNM2 (dynamin 2)
- PLS3 (plastin 3)
- LCP1 (lymphocyte cytosolic protein 1)
- EFHD2 (EF-hand domain family member D2)
- VILL (villin like)
- SHROOM1 (shroom family member 1)
- SVIL (supervillin)
- MSRB1 (methionine sulfoxide reductase B1)
- KCTD13 (potassium channel tetramerization domain containing 13)
- DIAPH3 (diaphanous related formin 3)
- BAIAP2L2 (BAR/IMD domain containing adaptor protein 2 like 2)
- MICAL3 (microtubule associated monooxygenase, calponin and LIM domain containing 3)
- TWF2 (twinfilin actin binding protein 2)
- ITGB5 (integrin subunit beta 5)
- GHSR (growth hormone secretagogue receptor)
- A0A287BRC5
- VASP (vasodilator stimulated phosphoprotein)
- FLII (FLII actin remodeling protein)
- A0A8D0NJI6
- IQGAP2 (IQ motif containing GTPase activating protein 2)
- PROX1 (prospero homeobox 1)
- EZR (ezrin)
- MSRB2 (methionine sulfoxide reductase B2)
- GAS2 (growth arrest specific 2)
- VIL1 (villin 1)
- RFLNA (refilin A)
- FAM171A1 (family with sequence similarity 171 member A1)
- ARPC5L (actin related protein 2/3 complex subunit 5 like)
- SPIRE2 (spire type actin nucleation factor 2)
- EVL (Enah/Vasp-like)
- DSTN (destrin, actin depolymerizing factor)
- SRC (SRC proto-oncogene, non-receptor tyrosine kinase)
- WASHC1 (WASH complex subunit 1)
- BAIAP2L1 (BAR/IMD domain containing adaptor protein 2 like 1)
- GHRL (ghrelin and obestatin prepropeptide)
- CUL3 (cullin 3)
- AIF1 (allograft inflammatory factor 1)
- FMN1 (formin 1)
- TNFAIP1 (TNF alpha induced protein 1)
- MICALL2 (MICAL like 2)
- ADD2 (adducin 2)
- ACTR2 (actin related protein 2)
- ARRB1 (arrestin beta 1)
- ARPC5 (actin related protein 2/3 complex subunit 5)
- WASHC3 (WASH complex subunit 3)
- ESPNL (espin like)
- PHACTR1 (phosphatase and actin regulator 1)
- CATIP (ciliogenesis associated TTC17 interacting protein)
- RFLNB (refilin B)
- JMY (junction mediating and regulatory protein, p53 cofactor)
- ARPC1B (actin related protein 2/3 complex subunit 1B)
- GAS2L3 (growth arrest specific 2 like 3)
- ACTR3 (actin related protein 3)
- FMN2 (formin 2)
- ARPC3 (actin related protein 2/3 complex subunit 3)
- LIMA1 (LIM domain and actin binding 1)
- MICAL1 (microtubule associated monooxygenase, calponin and LIM domain containing 1)
- WIPF3 (WAS/WASL interacting protein family member 3)
- ZYX (zyxin)
- CFL2 (cofilin 2)
- GAS2L2 (growth arrest specific 2 like 2)
- IQGAP3 (IQ motif containing GTPase activating protein 3)
- LUZP1 (leucine zipper protein 1)
- PLS1 (plastin 1)
- EPS8 (EGFR pathway substrate 8, signaling adaptor)
- MICAL2 (microtubule associated monooxygenase, calponin and LIM domain containing 2)
- NRAP (nebulin related anchoring protein)
- NEBL (nebulette)
- TTC17 (tetratricopeptide repeat domain 17)
- GAS2L1 (growth arrest specific 2 like 1)
- TRIM27 (tripartite motif containing 27)
- FAM3D (FAM3 metabolism regulating signaling molecule D)
- DIAPH1 (diaphanous related formin 1)
- ACTA1 (actin alpha 1, skeletal muscle)
- FHDC1 (FH2 domain containing 1)
- ARPC1A (actin related protein 2/3 complex subunit 1A)
- ARPC2 (actin related protein 2/3 complex subunit 2)
- NEB (nebulin)
- DIAPH2 (diaphanous related formin 2)
- RHOA (ras homolog family member A)
- CAPG (capping actin protein, gelsolin like)

GO term: actin filament organization
A process that is carried out at the cellular level which results in the assembly, arrangement of constituent parts, or disassembly of cytoskeletal structures comprising actin filaments. Includes processes that control the spatial distribution of actin filaments, such as organizing filaments into meshworks, bundles, or other structures, as by cross-linking.
Identifier: GO:0007015
Synonyms: actin filament organisation
Parent terms: is a supramolecular fiber organization; part of actin cytoskeleton organization
Child terms with annotated genes: actin polymerization or depolymerization (36); skeletal muscle thin filament assembly (3); actin nucleation (20); actin filament network formation (6); actin crosslink formation (11); actin filament bundle organization (38); cardiac muscle thin filament assembly (3); actomyosin contractile ring assembly actin filament organization (3)
